# synaptic vesicle cycle

Organism: Homo sapiens
Source: Harmonizome dataset GO Biological Process Annotations 2023
Set type: biological process
Association: gene-biological process associations from curated gene annotations
Measurement: association by literature curation

Genes (38):
AP3S1, AP3B2, CPLX3, SNAPIN, CDK5, SYNDIG1, SNCA, PIP5K1C, PLD2, AP3M2, WNT3A, AP3D1, SLC17A6, CPLX4, RAB5A, SYT10, CPLX1, SYT7, VAMP2, RIMS1, PCLO, WNT7A, SLC32A1, NLGN1, STX1A,
CPLX2, SLC17A7, BRSK1, DNAJC5, SNAP25, AP3S2, GIT1, CDH2, OTOF, SLC18A2, SLC17A8, RAB3A, GIT2

Link: http://amigo.geneontology.org/amigo/term/GO_0099504
